Organism: Homo sapiens
Source: miEAA, GO Annotations indirect mature

microRNAs (188):
hsa-miR-4499, hsa-miR-557, hsa-miR-4539, hsa-miR-450b-5p, hsa-miR-30c-5p, hsa-miR-1827, hsa-miR-532-5p, hsa-miR-8080, hsa-miR-30e-5p, hsa-miR-6514-3p, hsa-miR-4530, hsa-miR-3180-3p, hsa-miR-141-5p, hsa-miR-6891-3p, hsa-miR-3691-3p, hsa-miR-6770-5p, hsa-miR-887-5p, hsa-miR-6887-3p, hsa-miR-6785-5p, hsa-miR-3150b-3p, hsa-miR-6090, hsa-miR-6507-3p, hsa-miR-625-5p, hsa-miR-6501-5p, hsa-miR-30c-2-3p,
hsa-miR-6884-5p, hsa-miR-6780a-5p, hsa-miR-1264, hsa-miR-6816-5p, hsa-miR-1267, hsa-miR-3650, hsa-miR-605-3p, hsa-miR-3126-5p, hsa-miR-4421, hsa-miR-1910-3p, hsa-miR-939-5p, hsa-miR-6893-5p, hsa-miR-6126, hsa-miR-431-5p, hsa-miR-618, hsa-miR-663a, hsa-miR-5698, hsa-miR-181a-5p, hsa-miR-149-3p, hsa-miR-6847-3p, hsa-miR-7107-3p, hsa-miR-8072, hsa-miR-3180, hsa-miR-6875-5p, hsa-miR-4749-3p,
hsa-miR-877-3p, hsa-miR-6729-3p, hsa-miR-30b-3p, hsa-miR-6817-3p, hsa-miR-6812-3p, hsa-miR-3937, hsa-miR-2467-3p, hsa-miR-6811-3p, hsa-miR-4478, hsa-miR-122-5p, hsa-miR-23c, hsa-miR-6511a-5p, hsa-miR-940, hsa-miR-92b-3p, hsa-miR-1911-3p, hsa-miR-4749-5p, hsa-miR-1-3p, hsa-miR-6752-3p, hsa-miR-487b-3p, hsa-miR-7113-3p, hsa-miR-3689b-3p, hsa-miR-26b-5p, hsa-miR-92b-5p, hsa-miR-6873-3p, hsa-miR-24-3p,
hsa-miR-3960, hsa-miR-30c-1-3p, hsa-miR-7160-5p, hsa-miR-335-5p, hsa-miR-4706, hsa-miR-455-3p, hsa-miR-7977, hsa-miR-8055, hsa-miR-4284, hsa-miR-665, hsa-miR-298, hsa-miR-144-5p, hsa-miR-34c-5p, hsa-miR-1343-5p, hsa-miR-411-5p, hsa-miR-4728-5p, hsa-miR-4294, hsa-miR-4649-3p, hsa-miR-3929, hsa-miR-6516-5p, hsa-miR-4513, hsa-miR-935, hsa-miR-222-3p, hsa-miR-6753-5p, hsa-miR-4514,
hsa-miR-23b-3p, hsa-miR-324-5p, hsa-miR-296-3p, hsa-miR-4463, hsa-miR-30a-5p, hsa-miR-6748-3p, hsa-miR-1273h-5p, hsa-miR-3065-3p, hsa-miR-675-5p, hsa-miR-1470, hsa-miR-383-3p, hsa-miR-124-3p, hsa-miR-4488, hsa-miR-3913-5p, hsa-miR-143-5p, hsa-miR-6889-5p, hsa-miR-6779-5p, hsa-miR-103a-3p, hsa-miR-4633-5p, hsa-miR-1237-5p, hsa-miR-130a-5p, hsa-miR-7106-3p, hsa-miR-7110-3p, hsa-miR-4784, hsa-miR-367-5p,
hsa-miR-6799-5p, hsa-miR-1288-5p, hsa-miR-6787-5p, hsa-miR-6777-5p, hsa-miR-218-5p, hsa-miR-4469, hsa-miR-3689a-3p, hsa-miR-5699-3p, hsa-miR-6788-5p, hsa-miR-138-5p, hsa-miR-6072, hsa-miR-4493, hsa-miR-4423-5p, hsa-miR-874-5p, hsa-miR-6845-3p, hsa-miR-504-3p, hsa-miR-6753-3p, hsa-miR-4667-3p, hsa-miR-4790-3p, hsa-miR-450a-1-3p, hsa-miR-3689c, hsa-miR-4746-3p, hsa-miR-4692, hsa-miR-4697-5p, hsa-miR-107,
hsa-miR-6873-5p, hsa-miR-580-3p, hsa-miR-8057, hsa-miR-3196, hsa-miR-485-5p, hsa-miR-23a-3p, hsa-miR-6855-3p, hsa-miR-148b-3p, hsa-miR-744-3p, hsa-miR-6870-3p, hsa-miR-30d-5p, hsa-miR-593-3p, hsa-miR-6808-5p, hsa-miR-6772-5p, hsa-miR-3126-3p, hsa-miR-3122, hsa-miR-4680-5p, hsa-miR-219b-5p, hsa-miR-6818-3p, hsa-miR-599, hsa-miR-507, hsa-miR-30b-5p, hsa-miR-6883-5p, hsa-miR-129-5p, hsa-miR-151a-3p,
hsa-miR-214-5p, hsa-miR-4466, hsa-miR-583, hsa-miR-922, hsa-miR-10a-5p, hsa-miR-1253, hsa-miR-7106-5p, hsa-miR-3680-3p, hsa-miR-1908-5p, hsa-miR-4328, hsa-miR-6513-5p, hsa-miR-6895-3p, hsa-miR-6798-5p

microRNA set: negative regulation of adenylate cyclase activity (GO:0007194)
